ELK3 (ETS transcription factor ELK3)
Homo sapiens, ChEA3 tissue library, innate immunity

Content: genes co-expressed with the factor in samples of this tissue

Co-expressed genes (299):
ADAM28, MROH7-TTC4, ADPRM, PPIEL, TRMT44, IFNAR2, SMAD7, RFPL3S, NDST2, FMO4, RDH14, WNT16, RPL21P120, RP11-577H5.1, UMODL1, AC004980.8, ASIC5, IL10, RP11-321E2.2, IDSP1, TRBVA, PHB1P15, RP4-758J24.4, GS1-388B5.6, BUB1P1,
RFPL4AP6, MYCLP2, RP11-98L12.2, AC000041.10, AC091813.2, ATP5MC1P3, RP11-655M14.14, AL008723.1, RP11-347H15.3, RP11-730B22.1, OR7E21P, PRY2, PRY, TRBJ2-6, RP11-627D16.2, ADAM18, PTP4A1P3, DYNLL1P4, GNAT3, NT5C1B, TUBB8P1, IGHV2-70, SLC22A14, IGHJ3P, DUX4L17,
IGKV2-29, CES1P2, RP11-1036F1.1, PMS2P11, RND1, RIMKLBP1, RIPK1, PTGES3P1, SFR1, AC002310.11, RFPL2, RP11-241F15.3, SPDYE18, PCDHGB1, RHOU, RP11-432M8.2, RP11-52I18.1, TNFAIP8, FAM209B, RPL7P21, OR4F13P, RP11-432M8.5, DUX4L26, H2BC19P, TUBA4B,
LCN8, ADAM5, SMIM3, BANF1P3, AP003068.18, LCP2, RP11-277P12.6, SLAMF1, CFAP99, ELL2, TSHZ3, PHB1P6, TJP2, TMEM51, ADRB2, TPCN1, CEBPD, LMO2, LMF1, KLF9, RBM22, DYRK3, RIN2, FAM182B, FANCD2P2,
MGAM, ENSAP2, CRYL1, SELENOP, GSDMA, NIPAL4, ACOX3, WDCP, ARID5A, PANX1, PTPN1, ITPKC, TENT2, RUNX3, DUSP2, SOCS3, CAPZB, STAB1, CECR7, N4BP2L1, ORAI2, CTD-2545M3.6, BCL3, GBP2, RNF19B,
ICAM1, ELL, PTX3, ZNHIT2, RIPOR3, LILRB5, CTD-3088G3.8, TNFSF9, GPR132, PLEKHG7, DNAJB6, GGN, SLCO3A1, RPTOR, IGF1, IL7, TEC, CTSF, INSIG1, FFAR3, RP11-989E6.11, PHF11, LRRC18, RPL7L1P10, AC009413.2,
CRYBB1, ADA, RP11-181C21.4, OSR2, LINC00431, RHCG, SSTR2, RP11-254B13.4, PRDM8, STX5, SPATA31E1, TNFSF8, NBL1, FCRL3, BHMT, PALS1, SCN1B, SP140L, ZC3H10, ACOD1, NECTIN2, CFHR3, COL23A1, TRBJ2-2P, SPHK1,
C2orf76, ASTL, CCDC71L, ASS1P1, SHFL, PALM2AKAP2, MEFV, RBBP8, RP11-2J18.1, RP3-337H4.6, IL1R1, FCGRT, FAM209A, TIPARP, IL10RA, NKX3-1, HMGB1P3, NOCT, THAP2, IGKV3-20, PLG, ELAC1, EHD1, ACRBP, C1orf21,
RP11-805L22.2, THADA, FOLR2, ERFE, RP11-705C15.2, IL27, OLFML3, HIGD2B, ECM1, PRNP, STARD5, RNASET2, LYSMD2, NOD1, PEBP1P3, CDCA4, LACTB, RPSAP50, ERO1B, RP11-428G5.7, SAXO2, SLC9B1, PIDD1, ZNF691, TRBJ2-7,
MRO, CNRIP1, ADIRF, NINJ1, SOCS1, CCL4L2, UBE2Q2, P2RX6, PRR5, MPP1, ZBTB42, ISG20, PCDHGA1, GFPT2, BLACE, CTF1, IGKV3D-20, UBE2D1, BANP, IL1RN, SLC25A28, NFKBIA, SPSB1, LGMN, PNP,
CLCF1, NFKBIE, FHIT, RP11-210H10__A.1, CD4, METRNL, PHF19, ANTXR2, SLC22A2, C1orf87, C11orf68, TICAM1, CGAS, GPRC5A, TRIP10, AGMO, LRRC77P, ZNF831, IL15, CTD-2623N2.3, TICAM2, ZFYVE28, MOB3C, MAMLD1, CMAHP,
KMO, TRNT1, ACVR1, RPL9P25, STAT4, TMEM106A, RP11-574K11.31, ZNF81, GHDC, HTR7, RP11-1277A3.2, APOL2, ATP10A, RELA, TBPL1, CA13, MMP19, WI2-1896O14.1, TPI1P2, TSLP, IL4R, ARL5B, G2E3, ADPRS
